Set: Chloride:monoatomic Cation Symporter Activity (GO:0015377)
Species: Homo sapiens
Database: Enrichr library GO Molecular Function 2026
Set type: genes annotated to a Gene Ontology molecular function
Resource: http://www.geneontology.org/

Genes (9):
SLC6A1, SLC12A7, SLC12A2, SLC12A5, SLC12A9, SLC12A4, SLC12A3, SLC12A8, SLC12A6
